mesoderm development
Macaca mulatta, Gene Ontology annotations

The process whose specific outcome is the progression of the mesoderm over time, from its formation to the mature structure. The mesoderm is the middle germ layer that develops into muscle, bone, cartilage, blood and connective tissue.

Identifier: GO:0007498
Parent terms: is a tissue development; is a animal gross anatomical part developmental process
Child terms with annotated genes: axial mesoderm development (1); mesoderm morphogenesis (23); paraxial mesoderm development (2); lateral mesoderm development (7); mesendoderm development (2); intermediate mesoderm development (1)
Aspect: biological process
Evidence codes: IEA electronic annotation

Genes annotated directly: involved in, IEA (8):
BMP4, IKZF2, IKZF1, NOG, ZIC3, TBX6, IKZF3, SMAD2

Further genes annotated to more specific terms (27):
- HMGA2 (high mobility group AT-hook 2)
- MESP2 (mesoderm posterior bHLH transcription factor 2)
- ITGA8 (integrin subunit alpha 8)
- SHH (sonic hedgehog signaling molecule)
- ITGA3 (integrin subunit alpha 3)
- ZFP36L1 (ZFP36 ring finger protein like 1)
- NODAL (nodal growth differentiation factor)
- SNAI1 (snail family transcriptional repressor 1)
- ITGB3 (integrin subunit beta 3)
- MESP1 (mesoderm posterior bHLH transcription factor 1)
- ITGB1 (integrin subunit beta 1)
- TBXT (T-box transcription factor T)
- SMO (smoothened, frizzled class receptor)
- FOXC1 (forkhead box C1)
- EOMES (eomesodermin)
- MSGN1 (mesogenin 1)
- HOXA11 (homeobox A11)
- KDM6B (lysine demethylase 6B)
- TAF10 (TATA-box binding protein associated factor 10)
- SIX2 (SIX homeobox 2)
- TBX19 (T-box transcription factor 19)
- ITGB4 (integrin subunit beta 4)
- AHDC1 (AT-hook DNA binding motif containing 1)
- CRB2 (crumbs cell polarity complex component 2)
- ITGA2 (integrin subunit alpha 2)
- CITED2 (Cbp/p300 interacting transactivator with Glu/Asp rich carboxy-terminal domain 2)
- TBX3 (T-box transcription factor 3)
